regulation of type II interferon production
Rattus norvegicus, Gene Ontology annotations

Any process that modulates the frequency, rate, or extent of interferon-gamma production. Interferon-gamma is also known as type II interferon.

Identifier: GO:0032649
Synonyms: regulation of interferon-gamma production
Parent terms: is a regulation of cytokine production
Regulates: regulates type II interferon production
Child terms with annotated genes: negative regulation of type II interferon production (46); positive regulation of type II interferon production (81)
Aspect: biological process
Evidence codes: IEA electronic annotation; ISO sequence orthology; ISS sequence or structural similarity

Genes annotated directly (5):
- Ripk3 (receptor-interacting serine-threonine kinase 3): involved in, ISS; ISO
- Ufc1 (ubiquitin-fold modifier conjugating enzyme 1): involved in, ISS; IEA; ISO
- Cd47 (Cd47 molecule): involved in, ISO
- Cd276 (Cd276 molecule): involved in, IEA
- Sirpa (signal-regulatory protein alpha): involved in, ISO

Genes annotated directly: involved in, IEA; ISO (4):
Ufsp2, Uba5, Isg15, Ccr7

Shown not to apply (2):
- Tnfsf18 (TNF superfamily member 18): involved in, ISO
- Zfp683 (zinc finger protein 683)

Further genes annotated to more specific terms (119):
Isl1, Bcl3, Nlrp6, Clec7a, Xcl1, Cd3e, Zfp683, Carmil2, Foxp3, Zfpm1, Pde4b, Wnt5a, Fzd5, Il27ra, Il12a, Hras, Zc3h12a, Ptpn22, Hspd1l1, Cd2, Runx1, Abl2, Irf8, Axl, Il23r,
Prnp, Pdcd1lg2, Ccr2, RT1-Ha, Pycard, F2rl1, Pde4d, Il23a, Fadd, Il1rl1, Slc7a5, Il12b, Tlr3, RT1-Db1, Tlr7, Rara, Slc11a1, Il2, Ripk2, Lgals5, Pglyrp1, Cd14, Havcr2, Cd160, Il1b,
Cyrib, Zp3, Mir24-2, C1qbp, Mir155, Tnfrsf13c, Il36rn, Pglyrp2, Il12rb2, Gas6, Gata3, Tlr8, LOC134485743, Slamf1, Nras, Slamf6, Abl1, Scgb1a1, Il33, Vsir, Scrib, Nod2, Crtam, Irgm, Txk,
Tnfsf4, Cd40lg, Ticam2, App, Il1r1, Laptm5, Il10, Arid5a, Tnf, Il12rb1, Sash3, Ifnar1, Cd226, Ifnb1, Cd274, Il21, Cebpg, ENSRNOG00000065699, Tlr4, Hmgb1, Hspd1, Lgals9, Cd1d1, Cd96, Ddit3,
Mir24-1, Flt3, Tnfsf9, Klrk1, Nr1h4, Lta, Mir21, Pglyrp3, Lilrb4, Il18, RT1-CE16, Pglyrp4, Il20rb, Il18r1, Il27, Tlr9, Ifnl1, Gimap5, Mir708
